PMC7252450 F4
Homo sapiens, Enrichr library PFOCR Pathways 2023

Study: PMC7252450
Set type: genes read from a pathway figure of a published paper
Resource: https://pfocr.wikipathways.org/

Genes (16):
- FZD7 (frizzled class receptor 7)
- CDK4 (cyclin dependent kinase 4)
- HNF1B (HNF1 homeobox B)
- HOXB7 (homeobox B7)
- NOTCH1 (notch receptor 1)
- CDK2 (cyclin dependent kinase 2)
- HIPK3 (homeodomain interacting protein kinase 3)
- NT5E (5'-nucleotidase ecto)
- NFIX (nuclear factor I X)
- IGF2BP3 (insulin like growth factor 2 mRNA binding protein 3)
- MMP9 (matrix metallopeptidase 9)
- CFH (complement factor H)
- PI3 (peptidase inhibitor 3)
- EGFR (epidermal growth factor receptor)
- STAT3 (signal transducer and activator of transcription 3)
- TTBK2 (tau tubulin kinase 2)
